GO term: regulation of embryonic development
Species: Caenorhabditis elegans
Database: Gene Ontology annotations
Description: Any process that modulates the frequency, rate or extent of embryonic development.
Identifier: GO:0045995
Parent terms: is a regulation of multicellular organismal development
Regulates: regulates embryo development
Child terms with annotated genes: regulation of gastrulation (2); regulation of embryonic cell shape (3); positive regulation of embryonic development (21)
Aspect: biological process
Evidence codes: IEA electronic annotation; IGI genetic interaction; IMP mutant phenotype

Genes annotated directly (5):
- hmg-3 (FACT complex subunit ssrp1-B): involved in, IGI with hmg-4 PMID:30336114; IEA
- hmg-4 (FACT complex subunit SSRP1-A): involved in, IGI with hmg-3 PMID:30336114; IEA
- spt-16 (FACT complex subunit spt-16): involved in, IMP PMID:30336114
- uggt-2 (UDP-glucose:Glycoprotein Glucosyltransferase): involved in, IMP PMID:22073243
- wrm-1 (Armadillo repeat-containing protein wrm-1): involved in, IMP PMID:9288750

Further genes annotated to more specific terms (25):
- apr-1 (Adenomatous polyposis coli protein;Adenomatous polyposis coli protein-related protein 1)
- cdk-11.1 (Cyclin-dependent kinase 11.1)
- cdk-11.2 (Cyclin-dependent kinase 11.2)
- dbt-1 (Lipoamide acyltransferase component of branched-chain alpha-keto acid dehydrogenase complex, mitochondrial)
- epg-8 (MRG domain-containing protein)
- imp-2 (Intramembrane protease 2)
- laf-1 (ATP-dependent RNA helicase laf-1)
- mus-81 (Crossover junction endonuclease MUS81)
- nmy-1 (Myosin-11)
- nmy-2 (Myosin-11)
- oma-1 (CCCH-type zinc finger protein oma-1)
- oma-2 (CCCH-type zinc finger protein oma-2)
- pac-1 (GTPase-activating protein pac-1;PH domain-containing protein;Rho-GAP domain-containing protein)
- pdi-3 (Protein disulfide-isomerase)
- puf-5 (Pumilio domain-containing protein 5)
- rmh-1 (RecQ-mediated genome instability protein 1 homolog)
- rmif-2 (RecQ-mediated genome instability protein 2 homolog)
- sem-2 (Transcription factor sem-2)
- sig-7 (Peptidyl-prolyl cis-trans isomerase sig-7)
- slx-1 (Structure-specific endonuclease subunit SLX1 homolog)
- src-1 (Tyrosine protein-kinase src-1)
- tsp-12 (Tetraspanin-12)
- tsp-14 (Tetraspanin-14)
- vbh-1 (RNA helicase)
- xpf-1 (DNA repair endonuclease XPF)
